# PATZ1 (POZ/BTB and AT hook containing zinc finger 1)

Organism: Homo sapiens
Source: ChEA3, GTEx co-expression library
Content: the 300 genes whose expression follows the factor's most closely across GTEx samples

Co-expressed genes (300):
TMED4, PCED1A, SH2B1, WDR6, ZNF862, TIA1, ZNF606, MSANTD2, ITFG2, ZNF334, CIRBP, KMT5B, RUSF1, ZMAT1, RAB11B, HEMK1, LINC01089, CCDC57, DDX17, GHDC, GOLGA8B, LRRC75B, MTERF4, SMARCC2, CHD6,
LUC7L, CDK5RAP3, EBF4, RGL3, TMEM147-AS1, ZNF737, ZNF76, ING5, PABPC1L, BBS1, NSUN5P1, SYNE4, EXOC7, SNRNP70, GGA2, TUBGCP6, RBM39, MZF1, PLA2G6, RXRB, ARHGAP8, LCN12, TDRP, PRTG, IFT140,
PAX8, KLHL14, POLI, RAD51-AS1, PAN2, C10orf95-AS1, CRYGN, INPP5J, PI4KB, QTRT1, RING1, SRSF6, ZFP62, EPOR, AHSA2P, IVD, TMEM50B, ZNF135, PLEKHG4B, WBP1, EPM2AIP1, IYD, TG, PLEKHH1, SLC26A7,
AFAP1L2, RIC3, OFD1, TTC17, RMST, TSHR, ZNF226, ZC3H7B, ZNF594, CLK2, GOLGA8A, ZNF182, KCNJ16, C16orf89, ZNF580, PSMA3-AS1, NEIL1, MPPED2, SALL4, LINC01571, ZNF804B, SLC26A4, LUC7L2, MTA1, ENOSF1,
RBM19, WDR86, FOXE1, SLC5A8, DMAP1, POGZ, TTC14, HHEX, PRPF3, LINC01508, ATN1, CCNL2, GATAD1, AKT2, ENTREP1, PNISR, MTERF2, ZNF875, RCBTB1, MRNIP, WDR72, GFOD3P, WDR59, ING4, PNPLA7,
ZNF33B, KLF3-AS1, COL23A1, FCSK, ZNF75A, LENG8, ZNF512, PIGQ, CREBZF, MIR3907, NKX2-1, RBMX, OBSL1, TMEM8B, SALL1, FARP1, OSGEP, TRIM68, CLUL1, WDR73, ZNF444, SLC25A29, LINC00896, NUMA1, ETF1,
LIPG, NKX2-1-AS1, ZNF114, ZNF740, ARMCX4, FGFRL1, GLRX3, SFXN2, ZNF486, RHPN1, FAAH, ZNF37BP, TMT1A, MBD6, TPCN1, ZNF83, TRIM52, CPSF7, FAHD2A, SRRM2, ZNF497, KCNC3, SLC16A11, BEND7, HIRA,
USP20, FREM2, TRMT10B, POLDIP3, ZNF518A, PIGO, SNX1, USP40, ACP6, DPH7, NINL, ZMIZ2, GOLGA8M, ZNF512B, AGRN, RBM5, CDK10, SPG7, METTL3, SLC12A8, ZSCAN26, WDR27, PDE8B, GIGYF1, TMEM129,
ZBTB4, ZNF767P, HOOK3, SDC2, ZNF780B, GRK1, AMT, KIF12, CABIN1, ZNF626, TJAP1, FSCN2, PBX4, IDUA, SOX12, LNCNEF, CHTOP, CLN5, ILF3-DT, UBTF, PNN, NEBL-AS1, ZNF585B, SRSF5, FBN3,
THUMPD3-AS1, DM1-AS, LETMD1, PLXNB2, CHD3, ZNF251, TSC2, MUTYH, DNAAF4, NHLRC3, RNPC3, NOXA1, PLXNB1, SLC25A38, HEXD, RGL2, RABL2B, DMTF1, PRKCSH, SEPHS1, PCAT18, CPQ, MYO5C, NKIRAS2, LRP2,
PPIL2, LRRC14, DYNC1LI1, FRMPD3, RSRP1, NME3, MAN2C1, METTL25B, APBB3, ZNF496, RNF170, ZNF320, INPPL1, TMCO4, CTPS2, TCTA, WDR13, CCDC191, MHENCR, ZRANB2, COQ4, RBM4B, MAGED2, APTR, LINC02036,
ZNF514, ZNF302, ZNF493, VPS11, TPO, VPS26A, PPP2R2A, ARPC5L, GTF2IRD2, CEP95, ZNF436-AS1, CLTB, PYGO2, IPPK, SGSM3, ZFP14, GOLGA2P5, KRT7-AS, ZNF418, USP51, MLH3, NTN5, TAF1C, C20orf96, ACBD4
